Organism: Homo sapiens
Source: miEAA, GO Annotations indirect mature

microRNAs (13):
- hsa-miR-1182
- hsa-miR-129-5p
- hsa-miR-26b-5p
- hsa-miR-3672
- hsa-miR-4315
- hsa-miR-4423-5p
- hsa-miR-4524a-3p
- hsa-miR-4524b-3p
- hsa-miR-4790-5p
- hsa-miR-6501-5p
- hsa-miR-6864-3p
- hsa-miR-744-3p
- hsa-miR-8055

microRNA set: glycerone kinase activity (GO:0004371)
